Organism: Homo sapiens
Source: DisGeNET, all sources
Class: Anatomical Abnormality

Score 0.1 to 0.3 (85):
HPGD, SLCO2A1, CFTR, ABCA3, ACVRL1, ATRX, BMPR1A, LRBA, CD55, DNAH5, DSP, ENG, ERCC2, ERCC3, FLNB, DRC4, GTF2E2, SMAD4, MARS1, PARN, PSMB8, PTEN, PTH1R, RPGR, SCNN1A,
SCNN1B, SCNN1G, SFTPB, SFTPC, SPAG1, STK11, TCF4, TERC, TERT, RNF113A, CDC45, OFD1, DNAH11, FAM13A, CCNO, ATP11A, DNAAF11, DNAH1, DNAI1, STK36, INTU, NME8, ZMYND10, RTEL1, HYDIN,
DNAAF5, CCDC40, ODAD2, DNAAF2, CFAP298, SMARCAD1, DNAI2, STN1, ODAD4, DNAL1, RSPH3, CFAP300, DRC2, RSPH1, DPP9, DRC1, ODAD1, LRRC56, ODAD3, DNAAF1, MPLKIP, DNAAF6, DNAAF4, RSPH9, GAS2L2,
CCDC39, MCIDAS, RSPH4A, DNAAF3, DNAJB13, DNAAF19, GTF2H5, SFTPA1, MUC5B, SFTPA2

Score below 0.1, mostly text-mined (3):
CYP2D6 SHBG PLF

Disease: Clubbed Fingers
UMLS: C0009080
